Organism: Homo sapiens
Source: Harmonizome dataset Reactome Pathways 2024
Set type: pathway
Association: protein-pathway associations from curated pathways
Measurement: association by literature curation

Genes (102):
- ACE2 (angiotensin converting enzyme 2)
- AP2A1 (adaptor related protein complex 2 subunit alpha 1)
- AP2A2 (adaptor related protein complex 2 subunit alpha 2)
- AP2B1 (adaptor related protein complex 2 subunit beta 1)
- AP2M1 (adaptor related protein complex 2 subunit mu 1)
- AP2S1 (adaptor related protein complex 2 subunit sigma 1)
- ARID4A (AT-rich interaction domain 4A)
- ARID4B (AT-rich interaction domain 4B)
- ATP1A1 (ATPase Na+/K+ transporting subunit alpha 1)
- ATP1A2 (ATPase Na+/K+ transporting subunit alpha 2)
- ATP1A3 (ATPase Na+/K+ transporting subunit alpha 3)
- ATP1A4 (ATPase Na+/K+ transporting subunit alpha 4)
- ATP1B1 (ATPase Na+/K+ transporting subunit beta 1)
- ATP1B2 (ATPase Na+/K+ transporting subunit beta 2)
- ATP1B3 (ATPase Na+/K+ transporting subunit beta 3)
- BLNK (B cell linker)
- BRD4 (bromodomain containing 4)
- BRMS1 (BRMS1 transcriptional repressor and anoikis regulator)
- BTK (Bruton tyrosine kinase)
- CD79A (CD79a molecule)
- CD79B (CD79b molecule)
- CHD3 (chromodomain helicase DNA binding protein 3)
- CHD4 (chromodomain helicase DNA binding protein 4)
- COMT (catechol-O-methyltransferase)
- CRBN (cereblon)
- CUL3 (cullin 3)
- CYSLTR1 (cysteinyl leukotriene receptor 1)
- FKBP1A (FKBP prolyl isomerase 1A)
- FKBP4 (FKBP prolyl isomerase 4)
- FNTA (farnesyltransferase, CAAX box, subunit alpha)
- FNTB (farnesyltransferase, CAAX box, subunit beta)
- FURIN (furin, paired basic amino acid cleaving enzyme)
- FXYD1 (FXYD domain containing ion transport regulator 1)
- FXYD2 (FXYD domain containing ion transport regulator 2)
- FXYD3 (FXYD domain containing ion transport regulator 3)
- FXYD4 (FXYD domain containing ion transport regulator 4)
- FXYD6 (FXYD domain containing ion transport regulator 6)
- FXYD7 (FXYD domain containing ion transport regulator 7)
- GATAD2A (GATA zinc finger domain containing 2A)
- GATAD2B (GATA zinc finger domain containing 2B)
- GRB2 (growth factor receptor bound protein 2)
- HDAC1 (histone deacetylase 1)
- HDAC2 (histone deacetylase 2)
- HMG20B (high mobility group 20B)
- HSP90AA1 (heat shock protein 90 alpha family class A member 1)
- HSP90AB1 (heat shock protein 90 alpha family class B member 1)
- IFNAR1 (interferon alpha and beta receptor subunit 1)
- IFNAR2 (interferon alpha and beta receptor subunit 2)
- IFNGR1 (interferon gamma receptor 1)
- IFNGR2 (interferon gamma receptor 2)
- IGH (immunoglobulin heavy locus)
- IGL (immunoglobulin lambda locus)
- IGLL5 (immunoglobulin lambda like polypeptide 5)
- IL1R1 (interleukin 1 receptor type 1)
- IL6R (interleukin 6 receptor)
- IMPDH1 (inosine monophosphate dehydrogenase 1)
- IMPDH2 (inosine monophosphate dehydrogenase 2)
- ITGA4 (integrin subunit alpha 4)
- ITGB1 (integrin subunit beta 1)
- JAK1 (Janus kinase 1)
- JAK2 (Janus kinase 2)
- JAK3 (Janus kinase 3)
- KDM1A (lysine demethylase 1A)
- KEAP1 (kelch like ECH associated protein 1)
- LOC102723407 (immunoglobulin heavy variable 4-38-2-like)
- MBD3 (methyl-CpG binding domain protein 3)
- MTA1 (metastasis associated 1)
- MTA2 (metastasis associated 1 family member 2)
- MTA3 (metastasis associated 1 family member 3)
- NCK1 (NCK adaptor protein 1)
- NFE2L2 (NFE2 like bZIP transcription factor 2)
- NR3C1 (nuclear receptor subfamily 3 group C member 1)
- PDCD1 (programmed cell death 1)
- PHF21A (PHD finger protein 21A)
- PLCG2 (phospholipase C gamma 2)
- PTGES3 (prostaglandin E synthase 3)
- RBBP4 (RB binding protein 4, chromatin remodeling factor)
- RBBP7 (RB binding protein 7, chromatin remodeling factor)
- RBX1 (ring-box 1)
- RCOR1 (REST corepressor 1)
- REST (RE1 silencing transcription factor)
- RIPK1 (receptor interacting serine/threonine kinase 1)
- ROCK1 (Rho associated coiled-coil containing protein kinase 1)
- ROCK2 (Rho associated coiled-coil containing protein kinase 2)
- S1PR1 (sphingosine-1-phosphate receptor 1)
- SAP18 (Sin3A associated protein 18)
- SAP30 (Sin3A associated protein 30)
- SAP30L (SAP30 like)
- SH3KBP1 (SH3 domain containing kinase binding protein 1)
- SIGMAR1 (sigma receptor chaperone 1)
- SOS1 (SOS Ras/Rac guanine nucleotide exchange factor 1)
- STAT2 (signal transducer and activator of transcription 2)
- SUDS3 (SIN3A corepressor complex component SDS3)
- SYK (spleen associated tyrosine kinase)
- TBK1 (TANK binding kinase 1)
- TLR7 (toll like receptor 7)
- TLR9 (toll like receptor 9)
- TUBB (tubulin beta class I)
- TYK2 (tyrosine kinase 2)
- VAV1 (vav guanine nucleotide exchange factor 1)
- VEGFA (vascular endothelial growth factor A)
- ZBP1 (Z-DNA binding protein 1)

Set: Potential therapeutics for SARS
Link: https://reactome.org/PathwayBrowser/#/R-HSA-9679191
